Therapeutic Target Database, successful target

Drugs by highest clinical status
Approved: Rifamycin (modulator)

Function: Sigma factors are initiation factors that promote the attachment of RNA polymerase to specific initiation sites and are then released. This sigma factor is the primary sigma factor during exponential growth.
Synonyms: RNA polymerase sigma factor SigA
Gene: Bact sigA
Target: Bacterial RNA polymerase sigma factor SigA (Bact sigA)
